Organism: Mus musculus
Source: ChIP-Atlas target genes
Method: ChIP-seq peaks within 1 kb of the transcription start site, averaged over public experiments; at most 1,000 genes are listed

Genes ranked by mean peak score (856):
Trip12, Fbxo36, Cltc, Mtf2, Phip, Gnb2, Ccni, 2010109A12Rik, Kmt2d, Ccdc88a, Mynn, Mettl26, Trim41, Fmc1, Gpcpd1, Spred1, Mef2a, Ist1, Kmt5b, Calm1, Tia1, Snrnp70, Kdm3a, Ccng2, Cep164,
Zfp518a, Tsc1, Acp6, Zfp335, Polg, Smarcc2, Ilf2, Rnase4, Ang, Btn1a1, Ajuba, Lrp6, Knl1, Agbl5, Calm3, Gabpb2, Gabpb1, Ubc, Calm2, Pcbp1, Ogt, Kctd9, Cdca2, Polr3e, Rab11a,
Cdk5, Mcm7, Ap4m1, Atad2, Klf14, Cfap20, Ctnna3, Srsf1, Fbxo31, Prmt5, Atp9a, Lasp1, Sacm1l, Ccdc107, Lta4h, Rps26, Fam219a, Dnai1, Rbl1, Notch2, Kpnb1, Ndufs7, Ddx19a, Rps29, Zc3h6,
Wdr88, Ubb, Cyp21a1, Rrp1, Frg2f1, Foxj3, Dynll1, Ube2b, Tcf3, Pim3, Ap1g1, Psmb3, Tob2, Zwilch, Rpl4, Gipc1, Cfap418, H4c8, Kmt2a, Plk1, Edc3, Srsf7, Fam76b, Cep57, Gprasp1,
Armcx5, Ddhd2, Hexim2, Atf4, Hnrnpa2b1, Cbx3, Aloxe3, Creb1, Asmt, Park7, Kdm5a, Ppp1ccb, Ppp1cc, Arhgef12, Gabarap, Ulk2, Zfp212, Aacs, Pten, Ube2d2a, Herc2, Kdm5c, Pafah2, Ctnnb1, Plekhg2,
Tcf12, Wbp4, Elf1, Map3k2, Ociad2, Mcl1, Zfat, Naa30, Ddb2, Dnaja4, Zkscan2, Peak1, Hmg20a, Dstyk, Alkbh3, Sh3bgrl2, Cfap97, Tex12, Cyp51, Ddx5, Cep95, Cgnl1, Itsn1, Cryzl1, Wtap,
Ccnl1, Canx, Zcwpw2, Azi2, Sspn, Tfap4, Rcor1, Adnp, Gdi1, Ptrhd1, Cenpo, B4gat1, Cnnm3, Ndufa6, Dnajb1, Hexim1, Impact, Atxn2l, Rexo4, D5Ertd579e, Kdm4c, Fkbp5, Timd2, 4833439L19Rik, Stag1,
Ttc9c, Hnrnpul2, Myo5b, Mtrf1l, Pkm, Micu2, Ube2i, Mdn1, Zfp143, Proser1, Nhlrc3, Dtd2, Slc38a4, Akip1, Plekhf1, Gpn3, Fam216a, Spin1, Lgals8, Gca, Slc8b1, Kdm5b, Nlrx1, Tmem123, Tjp2,
Amd2, Amd1, Xkr6, Jmjd1c, Dazl, Kifc5b, Zranb2, Hykk, Crocc, Itgb3bp, Efcab7, Zfp36l2, Pitpnb, D030056L22Rik, Ncam2, Trmo, Isoc2b, Prrg2, Nosip, Twsg1, Ccdc71l, Trim44, Parp12, Oasl1, Klhl42,
Acsm3, Cnot10, Rnpc3, Fam53a, Cdk17, Rps7, Ndst2, Kdm5d, Sil1, Uspl1, Elf2, Ndrg3, Borcs5, Ddx17, Polr3b, Lbr, Shroom1, Mis18bp1, Eef2k, Zkscan3, Dynlt2b, Srek1ip1, Cwc27, Zcchc3, Notch1,
Chchd2, Prkcz, Catsperg1, Rpf1, Calr3, 1700030K09Rik, Bglap3, Nme1, Exosc8, Alg5, Slc22a23, Ppp6r3, Spata9, Zfp146, Sfswap, Tyw5, Samm50, Maip1, Kat8, Erdr1x, Mga, Hnrnpdl, Enoph1, Cldn12, Coq3,
Wdr36, Uxs1, Mcm6, Snx18, Phf7, Cox5b, Bap1, Mroh2a, Pogz, Pgap2, Mapk1, Kmo, Zfp882, Cd47, Trim26, Tjp1, Rab3il1, Best1, Atp8a1, Nnat, Mtx2, Orai1, Nup62cl, Dnaaf6, Sec31a,
Sys1, Wdpcp, Mdh1, Gkap1, Dennd10, Abcb10, Fus, Trp53rkb, Tmem267, G2e3, Stx18, Pde8a, Slc22a7, BC051142, Maml3, Zbtb8os, Rbbp4, Sumo2, Mtif3, Atf1, Mettl16, Gne, Mical2, Parp2, Fam47e,
B9d2, Ndrg2, Exd1, Chp1, Vmn2r4, Intu, Cdh2, Spp2, Ezr, Rbsn, Ppp6c, Khdrbs1, Col4a6, Col4a5, Stat2, Ppp1r37, Anapc11, Alyref, D16Ertd472e, Pfn2, Ccny, Sf3a2, Plekhj1, Ndfip2, Ints7,
Dtl, Lrrc8b, Haus4, Zbtb40, Zmym4, Stx16, Srgap1, Ncald, Mkrn3, Itgb5, Zfand4, Uqcc2, Plekhg5, Fbxo42, Lrpprc, Trim39, Msh4, Tsnax, Ralbp1, Pcm1, Dag1, B230219D22Rik, Hsf4, Nipsnap2, Mettl1,
Eef1akmt3, Shoc2, Bbip1, Chd8, Ankrd33, Cdt1, Chrac1, Ube2d3, Smc5, Eef1akmt2, Zfp236, Fzd1, Creb3l3, Smarca5, Usp19, Snx21, Mbd1, BC107364, Tex10, Sesn1, Cmc2, Cenpn, Hapln2, Hsp90ab1, Psmf1,
Zfp846, Snf8, Sipa1, Mrpl44, Ap3b2, Trim24, Gm5617, Gar1, Spata31e2, Ubn1, Glyr1, Vgll4, Hnrnpc, Plekhg1, Dhx40, Dbt, Pink1, Mterf1b, Mrpl3, Mrpl58, Fezf1, Polr1g, Snx19, Ncoa4, Mrps28,
Supt7l, Slc4a1ap, Knop1, Iqck, Inpp5f, Eed, Col12a1, Clpx, Fanci, Pxdc1, Colec12, Dffb, Cep104, Zdhhc6, Vti1a, Vps16, Ppp1r21, Pced1a, Npm1, Mbd4, Kbtbd8, Ift122, Gtf3c3, Spata13, Khsrp,
Ufc1, Dux, Mrpl21, Ighmbp2, Abhd18, Wdr1, Uhrf2, Nfat5, Ldlrad3, Elob, Ccnc, Prpf4, Cdc26, Kbtbd7, Mtmr9, Cstf2t, Ccar2, Stub1, Prpf39, Mterf1a, Mrpl48, Mmaa, Mfsd8, Guk1, Galnt10,
Fbxo47, Arih1, Wee1, Smarcal1, Gpi1, Trappc12, Eipr1, Slc22a4, Ccdc91, Tnrc6c, Rfxap, Ndufb8, Myef2, Gpatch3, Dsp, Dnajc27, Bloc1s4, Ascc1, Anapc16, Ptma, Ddx11, Slc39a11, Rph3al, Cog1, Zmym6,
Srrd, Pigq, Hps4, Zmpste24, Wdr75, Nsf, Med31, Hdac2, Fam13a, Dnah8, Ccdc174, Abtb2, 4930563E22Rik, Tcf7l1, E030030I06Rik, Nsd1, Urgcp, Slc33a1, Rhbdd1, Iftap, Meiosin, Atxn7l3b, Ndufb5, Mrpl47, Ankrd26,
Abr, Sfi1, Ptges2, Nrde2, Igfbp4, Thrb, Stat1, Rimkla, Nudt2, Minpp1, Lin7c, Kif24, Kif22, Fbxo33, Crppa, Cdk12, C330018D20Rik, Arpc1a, Cpped1, Trp53rka, Rad54l2, Wdr77, Dync2i2, Atp5pb, Zrsr2-ps1,
Rpf2, Commd1, Fads2, Susd1, Ano6, Wdr11, Uqcrh, Pms1, Papss1, Ormdl1, Slc68a2, Lrrc41, Dcaf10, Cdr2, Calhm6, Hic1, Slc2a7, Pnpla6, Twf2, Dennd6a, Fbxl19, Pan2, Ift70b, Rnf125, Dnaaf2,
Dennd4c, Amotl2, Taf4b, Rbbp5, Ogfr, Etfa, Eral1, Dido1, Ankrd13c, Unc13b, Prmt9, Mocs3, Mmp15, Dpm1, Rbfa, Hnrnpa0, Ube2d1, Brwd1, Usp38, Traf7, Adprh, Wdcp, Fcna, Zfp422, Zbtb21,
Wnk1, Uvrag, Usp48, Usp16, Tfdp1, Stau1, Stat3, Sox30, Rsl24d1, Ppp2r3d, Nr3c1, Ndufa9, Mex3c, Kifc1, Hscb, Gorasp2, Fam8a1, Enpp4, Dennd5b, Cpeb1, Chek2, Wrnip1, Tlcd2, Kat5, Zbtb22,
Smap1, Phax, Ier5, Fnbp4, Aldh7a1, Ate1, Tshz2, Ccdc166, Mef2d, Imp3, Zbtb12, Stim2, Srsf11, Serac1, Rufy1, Rpain, Lrrc40, Gtf2h5, Ahi1, Aak1, Zfp709, Tmem214, Pxylp1, Dhcr24, Ppp1r2,
Nsfl1c, Cpt1c, Pfn1, Cttn, Dop1b, Anapc1, Exosc3, Srp54c, Srp54b, Prkacb, Plce1, Pggt1b, Peli2, Nop14, Nmi, Msx1, Grk4, Fam161b, Coq6, Cdca7, Alyref2, Hyal2, Csnk1d, Tmco1, Foxo1,
Aar2, Smad3, Sac3d1, Parp11, Ngrn, Kdm8, Tmem9b, Tasor2, Rpn2, Rnf113a2, Ppp1r12b, Ppil3, Plagl1, Nif3l1, Mroh8, Mob1a, Kbtbd6, Hlcs, Crlf3, Cnn3, Icmt, Elobl, Morc2a, Mat2b, Fam174c,
Usf1, Fuz, Jmjd7, Snrnp200, Sf3b2, Rb1cc1, Pigu, Pde3b, Pank2, Kpna4, Irf9, 2310057M21Rik, 1810024B03Rik, Map10, Npepl1, Tcea2, Cnot8, Slc29a1, Krtcap3, Stpg2, Sptlc1, Slx4ip, P2ry1, Mkks, L3mbtl3,
Iqch, Hmgb1, Gas2, Fancf, Cpd, Aamdc, Aagab, Snai1, Ppid, Chchd5, Psmc2, Plcg1, Paqr9, Nhlrc1, Med17, Prdm2, Sdf4, B3galt6, Yars1, S100pbp, Rmnd5a, Patl1, Nudt9, Nmnat1, Mpzl3,
Mettl4, Mblac1, Lzic, Kti12, Glg1, Ermp1, Enpep, Eefsec, Dcp2, Acy3, Zmiz1, Zbtb38, Sppl2b, Lsm7, Rpl30, Rdh14, Mis12, Mest, Lrif1, Htatip2, Gon4l, Ercc6l2, Derl2, Cfdp1, Asrgl1,
Acyp2, Wasf2, Supv3l1, Pofut4, Bacc1, Tmem101, Nelfb, Mob3a, Izumo4, Cenpb, Lrg1, Lipe, Rhbdl1, Ctdspl, Cenpt, 1110038F14Rik, Srp68, Parp1, Mob4, Tnpo3, Fchsd1, Stam2, Skp1, Rbm47, Rab6a,
Nup62, Mks1, Il4i1b, Hdhd2, Dpysl2, Cep68, Atf5, Acsf2, Magi1, Tbrg4, Prdx1, Nsun3, Gtf2h2, Cntln, Mesd, Foxs1, Zfp433, Setdb2, Itpa, Hspa4, Gm45935, Gm32687, Cab39l, Snrnp27, Nr0b2,
Spdye4b, Rbak, Rpap1, Deptor, Txnip, Foxp3, Fancd2, Poli, Bcl3, Il6, Il10, Stx12, Dmd, Cxcr2, Tbx21, Ccnd1, Suv39h1, Becn1, Bysl, Kcna1, Cdh1, Slc2a3, Muc2, Mmp7, Lep,
Irf4, Havcr2, Fst, Cxcl16, Ccr2, Slc1a7

Factor: Mtor (mechanistic target of rapamycin kinase)
